Disease: peri-implantitis
Species: Rattus norvegicus
Database: Rat Genome Database disease ontology annotations
Description: A peri-implant disease characterized by inflammation in the peri-implant mucosa and progressive loss of supporting bone.
Identifier: DOID:0070770
Synonyms: periimplantitis
Parent terms: is a peri-implant disease
Evidence codes: ISO sequence orthology

Genes annotated directly (3):
- Brinp3 (BMP/retinoic acid inducible neural specific 3): susceptibility, ISO PMID:25887438
- Ccl2 (C-C motif chemokine ligand 2): ISO PMID:20059422
- Ccr2 (C-C motif chemokine receptor 2): ISO PMID:20059422
